# Digestive System Diseases

Organism: Homo sapiens
Source: Enrichr library PhenGenI Association 2021
Set type: genes mapped to variants associated with a trait
Resource: https://www.ncbi.nlm.nih.gov/gap/phegeni

Genes (17):
- ACTR3B (actin related protein 3B)
- ALDH1A2 (aldehyde dehydrogenase 1 family member A2)
- BARX1 (BARX homeobox 1)
- BCL3 (BCL3 transcription coactivator)
- CEACAM16 (CEA cell adhesion molecule 16, tectorial membrane component)
- CRTC1 (CREB regulated transcription coactivator 1)
- DPP6 (dipeptidyl peptidase like 6)
- FENDRR (FOXF1 adjacent non-coding developmental regulatory RNA)
- FOXP1 (forkhead box P1)
- GATA6-AS1 (GATA6 antisense RNA 1)
- GOLIM4 (golgi integral membrane protein 4)
- HMGB1P36 (high mobility group box 1 pseudogene 36)
- HMGN2P26 (high mobility group nucleosomal binding domain 2 pseudogene 26)
- LINC00917 (long independently transcribed non-coding RNA 917)
- MTRNR2L9 (MT-RNR2 like 9 (pseudogene))
- RBBP4P3 (RBBP4 pseudogene 3)
- RNU7-17P (RNA, U7 small nuclear 17 pseudogene)
